GO term: uterine smooth muscle contraction
Species: Mus musculus
Database: Gene Ontology annotations
Description: A process in which force is generated within smooth muscle tissue, resulting in a change in muscle geometry. This process occurs in the uterus. Force generation involves a chemo-mechanical energy conversion step that is carried out by the actin/myosin complex activity, which generates force through ATP hydrolysis. The uterus is a muscular organ of the female mammal for containing and usually for nourishing the young during development prior to birth.
Identifier: GO:0070471
Synonyms: myometrial contraction; myometrial smooth muscle contraction; myometrium contraction
Parent terms: is a smooth muscle contraction
Aspect: biological process
Evidence codes: ISO sequence orthology

Genes annotated directly (1):
- Agt (angiotensinogen): involved in, ISO
